# epithelial cell proliferation involved in renal tubule morphogenesis

Organism: Rattus norvegicus
Source: Gene Ontology annotations
Aspect: biological process
Evidence codes: ISO sequence orthology; ISS sequence or structural similarity

Any epithelial cell proliferation that is involved in renal tubule morphogenesis.

Genes annotated directly (5):
- C2h1orf54 (similar to human chromosome 1 open reading frame 54): acts upstream of or within, ISO
- Lgr4 (leucine-rich repeat-containing G protein-coupled receptor 4): acts upstream of or within, ISO
- Lgr5 (leucine rich repeat containing G protein coupled receptor 5): acts upstream of or within, ISO
- Mef2c (myocyte enhancer factor 2C): involved in, ISS; ISO
- Mtss1 (MTSS I-BAR domain containing 1): involved in, ISO

Identifier: GO:2001013
Parent terms: is a epithelial cell proliferation; part of renal tubule morphogenesis
